GO term: calcium ion sequestering activity
Species: Gallus gallus
Database: Gene Ontology annotations
Description: Binding to a calcium ion to prevent it from interacting with other partners or to inhibit its localization to the area of the cell or complex where it is active.
Identifier: GO:0140314
Parent terms: is a metal ion sequestering activity
Aspect: molecular function
Evidence codes: IBA biological aspect of ancestor; IEA electronic annotation

Genes annotated directly (1):
- CASQ2 (calsequestrin 2): enables, IBA; IEA
